Organism: Homo sapiens
Source: HGNC gene groups

Members (7):
- PLPP2 (phospholipid phosphatase 2)
- PLPP5 (phospholipid phosphatase 5)
- PLPP3 (phospholipid phosphatase 3)
- PLPP1 (phospholipid phosphatase 1)
- PLPP4 (phospholipid phosphatase 4)
- PLPP7 (phospholipid phosphatase 7 (inactive))
- PLPP6 (phospholipid phosphatase 6)

Gene group: Phospholipid phosphatases (PLPP)
Identifier: HGNC group 1067
Parent terms: subgroup of Phospholipid phosphatase superfamily; subgroup of Lipid phosphatases
